Structure: limb ectoderm
Species: Mus musculus
Database: Alliance of Genome Resources curated wild-type expression
Identifier: EMAPA:32708
Parent terms: is a non-neural ectoderm; part of surface ectoderm; part of limb
Child terms with annotated genes: forelimb bud ectoderm (207); hindlimb ridge ectoderm (17); hindlimb bud ectoderm (98); apical ectodermal ridge (194)
Aspect: anatomical structure

Genes expressed here (49):
- Gpc4 (glypican 4): (TS16, RNA in situ) PMID:15830372; (TS17, RNA in situ) PMID:15830372
- Bmp7 (bone morphogenetic protein 7): (TS15, RNA in situ) PMID:7560881; (TS15, RNA in situ) PMID:7605753; 1 more
- Bmpr1a (bone morphogenetic protein receptor, type 1A): (TS19, RNA in situ) PMID:24098149
- Etl4 (enhancer trap locus 4): (TS17, knock-in reporter) PMID:9706697; (TS15, knock-in reporter) PMID:9706697
- Flrt3 (fibronectin leucine rich transmembrane protein 3): (TS15, RNA in situ) PMID:18448090
- En1 (engrailed 1): (TS19, RNA in situ) PMID:15081361; (TS19, RNA in situ) PMID:33568816; 7 more
- Eogt (EGF domain specific O-linked N-acetylglucosamine transferase): (TS17, RNA in situ) PMID:23522784
- Hoxc5 (homeobox C5): (TS15, RNA in situ) PMID:33199643
- Fgf8 (fibroblast growth factor 8): (TS14, RNA in situ) PMID:19386268; (TS15, RNA in situ) PMID:7583127; 3 more
- Gnasas1 (GNAS antisense RNA 1): (TS18, RNA in situ) PMID:11118888
- Lmx1b (LIM homeobox transcription factor 1 beta): (TS15, RNA in situ) PMID:12648495
- Melk (maternal embryonic leucine zipper kinase): (TS19, RNA in situ) PMID:10417823; (TS17, RNA in situ) PMID:10417823
- Dlx1 (distal-less homeobox 1): (TS18, RNA in situ) PMID:9256348
- Rpl10 (ribosomal protein L10): (TS17, immunohistochemistry) PMID:10234813
- Jag2 (jagged 2): (TS15, RNA in situ) PMID:9486542
- Gja1 (gap junction protein, alpha 1): (TS15, immunohistochemistry) PMID:18946008; (TS19, immunohistochemistry) PMID:1315676
- Rfng (RFNG O-fucosylpeptide 3-beta-N-acetylglucosaminyltransferase): (TS17, knock-in reporter) PMID:19479951; (TS15, knock-in reporter) PMID:10391239
- Arnt (aryl hydrocarbon receptor nuclear translocator): (TS17, immunohistochemistry) PMID:8589438; (TS19, immunohistochemistry) PMID:8589438
- Wnt7a (WNT family member 7A): (TS16, RNA in situ) PMID:9463360; (TS15, RNA in situ) PMID:12648495; 7 more
- Wnt9b (WNT family member 9B): (TS19, RNA in situ) PMID:24852367; (TS17, RNA in situ) PMID:24852367; 1 more
- Gli3 (GLI-Kruppel family member GLI3): (TS19, immunohistochemistry) PMID:23994639
- Cd44 (CD44 antigen): (TS16, western) PMID:8906423; (TS16, RNA in situ) PMID:8906423
- Dvl3 (dishevelled segment polarity protein 3): (TS17, RNA in situ) PMID:8922524
- Hoxc8 (homeobox C8): (TS15, RNA in situ) PMID:33199643
- Wnt6 (WNT family member 6): (TS17, RNA in situ) PMID:11735226
- Hgf (hepatocyte growth factor): (TS15, RNA in situ) PMID:8631159
- Wnt3 (WNT family member 3): (TS15, RNA in situ) PMID:1363370
- Ptch1 (patched 1): (TS18, RNA in situ) PMID:8647801
- Myc (Myc proto-oncogene, bHLH transcription factor): (TS19, RNA in situ) PMID:9519870
- Dkc1 (dyskeratosis congenita 1, dyskerin): (TS17, RNA in situ) PMID:10903840
- Igfbp5 (insulin-like growth factor binding protein 5): (TS17, RNA in situ) PMID:10926090
- Shisa2 (shisa family member 2): (TS19, RNA in situ) PMID:16773659
- Fgfr2 (fibroblast growth factor receptor 2): (TS17, RNA in situ) PMID:1315677; (TS15, RNA in situ) PMID:1315677
- Etv5 (ets variant 5): (TS19, RNA in situ) PMID:9285689
- Sostdc1 (sclerostin domain containing 1): (TS18, RNA in situ) PMID:14623234
- Rbp1 (retinol binding protein 1, cellular): (TS16, immunohistochemistry) PMID:8392461
- Lama5 (laminin, alpha 5): (TS19, immunohistochemistry) PMID:10433923
- Met (met proto-oncogene, receptor tyrosine kinase): (TS15, RNA in situ) PMID:8631159
- Bmp4 (bone morphogenetic protein 4): (TS17, RNA in situ) PMID:11171399; (TS19, RNA in situ) PMID:11171399; 1 more
- Krt8 (keratin 8): (TS17, immunohistochemistry) PMID:26690418
- Scube3 (signal peptide, CUB domain, EGF-like 3): (TS17, RNA in situ) PMID:17258941; (TS15, RNA in situ) PMID:17258941
- Fgf4 (fibroblast growth factor 4): (TS18, RNA in situ) PMID:1531642
- Dlx2 (distal-less homeobox 2): (TS16, RNA in situ) PMID:9463360
- Prkd1 (protein kinase D1): (TS15, RNA in situ) PMID:16377259
- Snai2 (snail family zinc finger 2): (TS16, knock-in reporter) PMID:9659933
- Sp9 (trans-acting transcription factor 9): (TS17, RNA in situ) PMID:15358670; (TS19, RNA in situ) PMID:15358670
- Igfbp2 (insulin-like growth factor binding protein 2): (TS18, RNA in situ) PMID:10926090
- Lama1 (laminin, alpha 1): (TS19, immunohistochemistry) PMID:10433923
- Akr1a1 (aldo-keto reductase family 1, member A1): (TS19, RNA in situ) PMID:10842086

Further genes annotated to more specific terms (232):
Tnfrsf19, Egfr, Irf6, Irf7, Tceal8, Axin2, Fzd10, Itgb4, Slc25a13, Pam, Fgf20, Tcea3, Patz1, Wnt7b, Mycn, Emx1, Ptma, Edar, Frem1, Zbtb7a, Tbx4, Kcnh2, Wnt10a, Wwc1, Kirrel1,
Spry4, Cirsr, Zfp710, Gdf11, Ntn1, Spry2, Zfp704, Col1a2, Ell2, Irx1, Trp53, Vps37a, Zfp326, Wnt5b, Pdgfra, Sqstm1, Chmp4b, Meis1, Plxdc2, Atf7ip, Bmp2, Zfp157, Snrpb, Smad1, Sp6,
Col2a1, Tle5, Tfap2a, Sall4, Shh, Efna3, Pcsk6, En2, Dgcr2, Rspo4, Fndc3a, Sik1, Chmp7, Mms19, Tshz1, Ano3, Krt14, Kremen2, Itga4, Wnt5a, Smad5, Tbx3, Jag1, Sost, Hoxc12,
Lbh, Wnt10b, Nav2, Wnt4, Dlg1, Tiam1, Wnt2, Fzd1, Otx1, Dlx3, Meis2, Fgf3, Mycl, Cxcl14, Cdh3, Fjx1, Dgkq, Sem1, Ist1, Fzd6, Fzd7, Notch1, Mir214, Bpnt1, Cited4,
Lrrk2, Msx1, Kirrel3, Bach2, Rspo2, Pcsk5, Krt36, Nes, Mbnl1, Hmgn1, Cobll1, Pdlim1, Ubr1, Hoxc9, Nhs, Smad9, Ripk4, Id3, Dkk1, Cimap3, Fgf17, Snap91, Chmp2a, Sp8, Plpp3,
Hoxc13, Bambi, Disp1, Cdkn1c, Satb2, Cdh2, Tead3, Por, Arhgap31, Fgf9, Gas1, Fras1, Atf6b, Jtb, Ptch2, Hs6st3, Etv4, Lrrtm1, Rai1, Klf4, Neo1, Trp63, Tcf7, Gli2, Cyp26a1,
Casp3, Btg1, Cibar1, Zfp219, Cdkn1a, Gjc1, Cobl, Spred2, Vps36, Lrp4, Dlx6, Mkks, Cdh1, Esyt3, Frem2, Hgs, Itga3, Chst11, Msx2, Cenpf, Chmp6, Adamts3, Llgl2, Peg3, Arid5b,
Spry1, Foxn2, Hoxc10, Lsr, Notum, Sdc2, Tle4, Mapk3, Casp8, Bin1, Dlx4, Vps25, Ptprv, Fmn1, Nos3, Mbd2, Ctnnb1, Apcdd1, Sulf1, Kremen1, Hoxc11, Isl2, Vps4a, Hs6st1, Prdm1,
Zfp503, Ppp1r16b, Prickle1, Rspo1, Cyp26b1, Slitrk6, Gad1, Dync1i2, Id1, Unc5b, Tle2, Pdcd6ip, Sall1, Dock6, Perp, Enpp1, Mab21l2, Itgb1, Glcci1, Mpzl2, Mapk1, Itga6, Tspan5, Wnt11, Dlx5,
Frem3, Pdgfa, Crabp1, Uchl3, Bhlha9, Ngf, Zim1
